Organism: Mus musculus
Source: Gene Ontology annotations
Aspect: molecular function
Evidence codes: IBA biological aspect of ancestor; IEA electronic annotation; ISO sequence orthology

Genes annotated directly (2):
- Trmt112: enables, IBA; IEA; ISO
- Wdr4 (WD repeat domain 4): enables, ISO

GO term: tRNA methyltransferase activator activity
Binds to and increases the activity of a methyltransferase.
Identifier: GO:0141106
Parent terms: is a enzyme activator activity; is a methyltransferase regulator activity
